Disease: Thalassemia trait
Species: Homo sapiens
Database: DisGeNET, all sources
UMLS: C0702157
Class: Disease or Syndrome

Score below 0.1, mostly text-mined (10):
HBA2, PMCH, HBA1, G6PD, HBB, IL6, SEA, HBFQTL2, HAMP, LINC01194
